# cellular response to food

Organism: Sus scrofa
Source: Gene Ontology annotations
Aspect: biological process
Evidence codes: IEA electronic annotation

Any process that results in a change in state or activity of a cell (in terms of movement, secretion, enzyme production, gene expression, etc.) as a result of a food stimulus; food is anything which, when taken into the body, serves to nourish or build up the tissues or to supply body heat.

Genes annotated directly (1):
- TRPA1 (transient receptor potential cation channel subfamily A member 1): involved in, IEA

Identifier: GO:0071240
Parent terms: is a response to food; is a cellular response to chemical stimulus
